Hantavirus pulmonary syndrome
Homo sapiens, Enrichr library Rare Diseases AutoRIF ARCHS4 Predictions

Set type: genes associated with a disease
Resource: https://amp.pharm.mssm.edu/geneshot/

Genes (200):
TLR8, RASSF5, NUCB1, FMNL1, CMTR1, PARP10, MX2, PNPLA6, HLA-E, CTSZ, CSK, LILRB3, APOBR, MOB3C, SDF4, TOM1, AQP9, PLEKHO1, HLA-B, EFHD2, IRF9, VASP, OAS1, ARHGAP30, ARHGAP27,
RAPGEF1, LILRB4, CCR5, PRKCD, LCP1, GMIP, DNM2, WAS, AP5Z1, WDR81, PLEKHO2, OSCAR, ZNFX1, SECTM1, ADORA2A, TNFAIP2, RHOG, CTDSP1, ISY1-RAB43, RAB5C, TAP1, GRAMD1A, SHKBP1, EHBP1L1, LILRB1,
KLF13, SLC43A2, FGR, ELF4, HELZ2, IFI30, CTSH, PIK3AP1, SIGLEC1, GRN, WIPF1, PIK3R5, CHST15, STAT5A, PML, TRAF1, CYTH1, CTSS, SEPTIN9, SUN2, LILRB2, CYBA, IRF7, TRIM25, MYO9B,
PSAP, TCIRG1, ARAP1, ADAM8, SIPA1, LAMP1, FURIN, SLC15A3, CD4, MAN2B1, STXBP2, IRF5, LSP1, GRK2, TYMP, IL10RA, IL4R, LGALS9, ZC3H12A, ELL, PFKFB3, ICAM1, NOD2, CD274, TICAM1,
PPM1M, FCGRT, MAPKAPK2, LAPTM5, NFKBIE, PILRA, LITAF, GAK, SIGLEC9, PARP12, SLC2A6, SQOR, NFKB1, HLA-A, PTPN6, SLAMF7, NCF1C, MYO1G, CD40, GPR84, RELB, ARRB2, IRF1, SRC, NFKB2,
PIM3, CSF2RB, CD68, MVP, SBNO2, NCF1B, CHMP4B, STAT6, MAP2K3, UNC93B1, ARHGEF2, TRAPPC14, C5AR1, TLR2, STK40, BCL3, STX11, OAS2, RNF19B, HCK, LAP3, OGFR, PTPN1, CAPZB, AP5B1,
EHD1, CYTH4, TLN1, ARHGAP45, RPS6KA1, GNAI2, HCLS1, EMILIN2, DHX58, LYN, ANXA11, TNFRSF14, NCF1, NADK, GAA, TNIP1, FBRS, RAB35, TYK2, SMAP2, ABCD1, SIRPA, TGFB1, CCR1, ITGAX,
LRP10, SH3BP1, NINJ1, GRINA, THEMIS2, NCF2, ADGRE5, IFNGR2, RIN3, TMBIM1, AMPD3, TFEB, CEBPB, TNFRSF1B, NBEAL2, TMEM127, PLEKHM2, GBP2, GPSM3, ACSL1, SPI1, NLRC5, MGAT1, CD53, PPP1R18
